# Esophageal Neoplasms

Organism: Homo sapiens
Source: Harmonizome dataset CTD Gene-Disease Associations
Set type: disease
Association: gene-disease associations by manual literature curation
Measurement: association by literature curation

Genes (982):
KDR, CYP26A1, BBC3, SNAI2, TGM2, ADH7, CRYAB, PTGS1, ABL1, TUFM, EGFR, CDKN2A, BCL2, SERPINB3, MT1G, CSF3, WWOX, RNF6, AQP3, WIF1, ALOX15, LZTS1, CDH13, NOS2, NR1I2,
ABCB1, NOS3, TP53, ALDH2, PHB1, MIR200C, SST, XIAP, MAP3K3, MIR145, PTGS2, MLH3, RUNX3, LGALS3, BAX, TNFRSF10A, ERBB2, SOD2, AKAP13, XRCC3, DLEC1, GHRL, GAPDH, GNG7, DELEC1,
MET, TPM4, TPM1, UCHL1, PRDX1, SLC30A7, ENO1, MMP14, ADH1B, MARCHF8, ACTB, CXCL2, MIR21, BCL2A1, CASP8, RPRM, SFN, TGFBR2, CCND1, CYP19A1, PRDX2, H2AX, PCNA, BIRC5, BCL2L1,
CCNB1, RELA, CDKN1A, TYMS, CDK1, NFKBIA, DPYD, PARP1, FAS, GADD45A, VEGFA, BIRC3, MAPK8, TNFSF10, ABCC1, HSPB1, CASP3, RB1, TNFRSF10B, MYC, AKT1, CASP9, MDM2, TAP1, ATF4,
TYMP, CD44, EGF, CDK2, CDKN1B, HSPA1A, MGMT, HMOX1, JUN, SOD1, BIRC2, KEAP1, CEBPB, CFLAR, HSPA1B, DDIT3, BAK1, IL6, BUB3, AKR1B1, TCF7L2, TRIB3, NQO1, BTG2, CCNA2,
STAT3, CAV1, TOP2A, SERPINB2, ABCC3, CCL2, ATF3, MAPK1, FASLG, HRAS, BECN1, MCL1, KPNA2, NFKB1, IFNG, ALDH1A1, AURKA, RAF1, UGCG, WEE1, STIP1, GSK3B, CTNNB1, TNFRSF1A, GSTP1,
HIF1A, F3, TIMP1, CCND2, EGR1, HMGA2, ICAM1, GSR, CASP7, CYP2E1, TXNRD1, NPM1, GDF15, BAD, PMAIP1, NFE2L2, PML, CSF2, CAT, MAPK14, PLA2G4A, CLU, FGF2, COL1A2, NASP,
HSF1, COL1A1, GPX1, BCL2L11, ASNS, CDC6, DNAJC9, RBPMS, RRM2, GSTM1, CYCS, MMP2, PRC1, RAD23B, CCNB2, POR, PPP1R15A, CXCL10, MAP1LC3B, CXCL1, GCLC, GPX3, IL1RN, PHLDA1, MBP,
IL1B, FLT1, NME1, MAPK9, TRA2A, FDFT1, MT1X, E2F1, RBBP4, IGFBP4, GCLM, EPHX1, TUBB, TNF, PRNP, IL18, SAT1, MAPK3, CD14, STAT1, MMP9, MALAT1, ANGPT1, VIM, IGF1R,
CALR, AKR1C3, SQSTM1, CASP6, CDC25C, ABCC2, NFAT5, AXL, MAP2K3, TPI1, CDC20, APAF1, PRKCD, TGFB1, CXCL8, PHLDA2, IGFBP2, ABCG2, TERT, BIK, TSC22D3, G0S2, MT2A, IRS1, E2F3,
ANXA1, NAT1, CCNE1, CITED2, BID, INSIG1, IL2, BRCA1, NKAIN1, HSPE1, MAD2L1, COL18A1, RPS27L, CDKN1C, EDN1, CYP1A2, DNAJB1, PDPK1, MKI67, HMMR, BDH1, CCN2, KDM4B, XBP1, FOS,
CYP1A1, RRM2B, CTSB, HERPUD1, CHEK1, IL1R1, NFKBIB, CALD1, HSPA5, SLC3A2, ZMYND8, PPARG, SPARC, ABCC5, BTG3, PLPP3, DDIT4, IL10, UCP2, CKS2, MMP3, TCP1, HSP90AA1, TNFAIP3, MCM4,
PMP22, CDC42, PRKCE, CDKN2C, DUSP1, CP, PRKCB, PKM, BRCA2, LYPLA1, HSD11B2, PLAU, ZMAT3, MAP2K4, APEX1, NOL3, KIF20A, PRKCI, CEBPA, CCNG1, LHB, CDC25B, SPP1, GHR, CYP1B1,
DIABLO, EIF5A, SIRT1, HLA-G, BSCL2, ATF5, KRT8, IGF2, BTG1, RSRP1, ERCC1, COMMD3, HSPA4, HPCAL1, GBP1, GSTA3, BLVRB, IFRD1, NOX4, PERP, YWHAZ, NRP1, ME1, EIF4EBP1, CANX,
LMNA, TFAP2A, ST13, COL6A2, SLC29A1, IL12B, LBP, FN1, IKBKB, HTRA2, MBD4, PLAT, PTEN, IRAK2, APLP2, CCNE2, IL12A, SESN1, CASP12, CHAC1, NFKB2, GJA1, SP1, EPCAM, ID2,
TP53I3, MT1F, NBN, KLF6, GADD45G, TBL1X, MPRIP, RAD50, FANCD2, CNN3, TIMP2, TOP1, FYN, CREBBP, APP, EIF4A1, GFRA1, PPARD, MED13L, AKT2, TAT, EIF4E, TMPO, ODC1, AIFM1,
SKP2, ABCG1, ATG12, HSPA9, STK17A, REV1, PAFAH1B1, APOBEC3C, THBD, CASP1, LDHA, CDK4, SESN2, CLDN1, CSNK1A1, GRB10, TRAF2, IL1A, STMN1, TIMP3, NUSAP1, DNMT3A, PHGDH, RAD51, ABCB6,
ZNF148, GSTA4, NOLC1, BARD1, CKAP2, PDCD4, BAG3, PSAT1, EPHX2, THBS1, ANXA2, OPA1, DAD1, ALDH3A1, DCN, MT1E, POLA1, CXCL9, PTGES, GOLGA8A, FUCA1, MCAM, RBM25, DFFA, ERCC2,
PMS1, BAG1, HLA-C, IGFBP3, BUB1B, HSPD1, MPO, GADD45B, PSMB4, CCN4, EXT1, ADD3, TMSB10, PSAP, LDLR, UNG, FLII, IFI6, DYNC1H1, DNMT1, GSTM2, SRXN1, SYNCRIP, HIPK2, ITGA2,
CCND3, HMGCR, MACF1, MAPRE1, S100A4, MGST1, ZMYM2, CERS4, TFPI, HDAC1, TDG, KLF4, HMGB2, MAP2K1, NGF, CHEK2, HBB, FOXO1, S100A11, XRCC5, ALDOA, YTHDF2, ATF2, GSPT1, TANK,
SOS1, HMGA1, NFIB, HSP90B1, VCAM1, NDRG1, SOCS3, JUNB, IL4, TOPBP1, YWHAE, ZNF552, MCM2, UBE2C, FHL1, FHL2, SGK1, MCM6, G6PD, DUT, EIF2AK3, EIF2S1, CXCR4, GPX4, TRIB2,
FEN1, PCOLCE, MAP4, GULP1, NEK2, ZEB1, CKM, IDI1, XDH, TSC22D1, CREB1, NFE2L1, SET, ABHD2, LRRFIP1, XRCC6, HGF, KRAS, PROM1, SLC31A1, NRG1, MCM7, F2R, PPP3CA, ETS1,
AMFR, CSPP1, PKN2, TK1, CASP4, TIMM8A, ELOA, CTTN, CDC34, PLCB4, ASPM, GLS, TFRC, CCL5, SLC22A8, KLK3, FKBP5, ATM, SERPINE1, AOX1, KIF23, FOXM1, BIN1, AK3, FCGR2A,
CYP3A4, TGFBR3, FGF7, ORC6, FOXO3, FANCI, MDM4, DSC2, PSMC3IP, MSH6, SLC2A2, SOX4, CTSS, CBR3, LITAF, VWF, STK39, DBF4, MKNK2, DSE, NEDD8, MTF2, HSBP1, HSPB2, CTSD,
CYP2A6, TUBB3, RPS6KB1, ABCC6, ASS1, CES2, S100A10, BCL6, CUL5, AKR1C1, KAT2B, OPTN, RFC5, DDB2, AKR1B10, MAP3K1, SLC1A1, PECAM1, PDGFRB, ARL6IP5, TRIM2, DCK, EMP3, KLF5, PTGER4,
NCKAP1, UGDH, CD9, VEGFC, HSD17B2, ATP1B3, PSMA5, BNIP3, ATP2A2, ERBB3, ABCC4, CALM3, GLA, SNRPA1, PRRC2C, MRPL49, SLC20A1, CDC25A, IL11, EPOR, PIGA, GDNF, CEP57, SIVA1, PLLP,
MT1A, GATA3, BMP2K, SMAD3, GPX2, EPO, BCL2L2, TPD52L1, UMPS, RARA, RXRA, RPS6KA1, SMC2, CYBA, ID3, ADM, KRT18, NR3C1, PLEKHO1, GALNT7, TNFRSF10C, THADA, BUB1, MELK, CTSH,
ATG5, TUBA4A, MSH2, CD38, MT3, CX3CL1, PTP4A1, MAP2K6, APOB, DUSP6, ATP5ME, CUL4A, SRPK1, TLR2, LGALS3BP, ACKR3, FDXR, FTH1, DNAJB4, MAP3K5, SLC7A5, MAP2K2, MCM5, TOB1, LAMP2,
PSMC4, ACSL1, STK4, SERTAD2, PARP2, RBM5, CSPG4, KRT19, GSTT1, ACO2, PSMB3, CCN1, CDKN2B, SRD5A1, TXNIP, PAWR, CCAR1, TFDP1, SMAD1, PAIP1, TRAF1, CCNG2, CDKN3, PLK1, NCOA3,
SMURF2, ANKRD11, COL3A1, MMP1, CPE, NCAPG, SMOX, FMO5, EDNRB, TNFSF9, S100P, SLC7A1, ASAH1, ABTB2, RBM14, TUBB4B, MFN1, ARHGAP5, NPAS2, SEC62, ENPP2, BDNF, SMAD2, SULT1A1, PTPN11,
IL23A, LIF, GSN, MRPL34, HLA-F, MLEC, SEC31A, RTKN, MIR34A, FMO3, MFGE8, PPP2CA, NAP1L1, APOE, TNFRSF1B, NR2F2, KIF1B, RFC3, BCL3, MGP, CYP3A7, PPP1R2, FTL, PTGR1, CES1,
IL24, THY1, MUC1, HNRNPA2B1, BCL2L12, TFF1, MSMO1, FAM107A, PEA15, HSP90AB1, YPEL5, COL6A3, RPL6, LYN, CEBPG, CDCA8, AKR1C2, GPD2, PLOD2, PLAUR, FDPS, KLHL24, DIO2, SLC40A1, MAP3K8,
IGFBP1, BBX, MBNL1, BRD2, TRIM24, HMGCS1, AEBP2, PPIA, CYB5R3, ADIPOR2, SHC1, COCH, RPL10A, TIPIN, ECI1, CDCA3, PTTG1, ETS2, LPIN1, SDC2, TAGLN, SLC16A1, GTF3C1, TERF1, GSTM4,
RASSF1, DUSP4, PDIA3, PYGB, SON, IL4R, CTH, SLC67A1, CYLD, AKAP12, PTX3, OAT, TGIF1, RGS16, ILF3, TNFRSF11A, CDC7, ABCB4, NES, RACGAP1, ZWINT, RND3, SAP30, EPB41L2, PKP2,
DTYMK, TFAP2C, CDH3, FOSL1, CD274, SACS, SYNJ2, RDH11, PPM1A, EEF1A2, ETV4, TH, NRF1, SQLE, DHFR, GSTA1, EGR2, KLF2, ISG15, NANOG, PRKD3, H4C3, LMO7, CYFIP2, SULF1,
LTA4H, GRINA, EIF5, FOXF2, SLC38A2, MRPL30, PLOD3, GLRX, JUND, TCF4, NEDD9, RRM1, PPBP, CACYBP, IREB2, FNBP1, TRAF4, CBX5, HDAC4, PLAAT3, RPS6, ACTA2, DONSON, SPEN, TXNDC9,
CLPTM1, KLHL23, EFNA1, CXCL3, CCL20, CASP2, RPL10, EIF3A, CEBPD, PDIA4, FBXO32, HSD11B1, PRKCZ, CFB, CCL3, LMNB1, TFAM, CADM1, EPS8, H6PD, NR4A1, PPIB, HSPH1, ITGA3, ATG3,
CD40, UHRF1, RUNX2, NFIC, TPP1, RPL23, DLG1, CARS1, GSK3A, GLUL, XRCC1, CA2, S100A8, RAB21, PSPC1, CAPN2, RBM17, CDC73, PRRG4, MRPL16, ITGB1, CLN3, DCT, TNFRSF10D, CLCN3,
QSOX1, CDCA7, SLC22A7, HAMP, ACAA2, ACHE, PTK2, AGR2, ATP5MC1, TTC3, COL4A2, IFNA1, TXN, HSPA2, EP300, ATP7B, DUSP5, SLC25A12, ABI2, PTK2B, CYBB, MRE11, INCENP, ABCA9, CHI3L1,
NIBAN1, H4C12, SRC, TGFA, IRS2, IL1R2, SCD

Link: http://ctdbase.org/detail.go?type=disease&acc=MESH:D004938
